ClinVar Gene-Phenotype Associations 2025
Organism: Homo sapiens
Source: Harmonizome
SNP-phenotype associations curated by ClinVar users from various sources

## Myoclonus
Very brief, involuntary random muscular contractions occurring at rest, in response to sensory stimuli, or accompanying voluntary movements. (Human Phenotype Ontology, HP_0001336)
Genes: KIF5A, SCN8A, TCF20

## Myosclerosis
Genes: COL6A2, FTCD

## Candidiasis
An opportunistic mycosis that involves fungal infection of the mouth, throat, skin, scalp, vagina, fingers, nails, bronchi, lungs, heart and brain by Candida species, of which Candida albicans is the most common. Systemic Candida infections are usually confined to severely immunocompromised persons. (Human Disease Ontology, DOID_1508)
Genes: CRELD1, IL17F, IL17RC, TRAF3IP2

## Blindness
Genes: ABCA4, CEP290, USH2A

## Clonus
A series of rhythmic and involuntary muscle contractions (at a frequency of about 5 to 7 Hz) that occur in response to an abruptly applied and sustained stretch. (Human Phenotype Ontology, HP_0002169)
Genes: KIF1A

## SPHEROCYTO
Genes: ANK1, SPTA1

## Microspherophakia
Genes: LTBP3

## Splenomegaly
Abnormal increased size of the spleen. (Human Phenotype Ontology, HP_0001744)
Genes: ADA2, CARD11, FASN, GATA2, JAK2, SBDS

## D-6
Genes: UGP2

## C
Genes: HMOX1, MMP1

## Hyperuricemia
An acquired metabolic disease that has_material_basis_in an abnormally high level of uric acid in the blood. (Human Disease Ontology, DOID_1920)
Genes: SARS1, SARS2

## TEL-AML1
Genes: RB1, RECQL4

## Autoinflammation
Genes: JAK1, NLRP1, OTULIN, RIPK1, TBK1

## Macroglossia
Increased length and width of the tongue. (Human Phenotype Ontology, HP_0000158)
Genes: TAOK1

## Spasticity
A motor disorder characterized by a velocity-dependent increase in tonic stretch reflexes with increased muscle tone, exaggerated (hyperexcitable) tendon reflexes. (Human Phenotype Ontology, HP_0001257)
Genes: DMXL2, SPAST

## Cataracts
Genes: DKC1, NOP10

## Fatigue
A subjective feeling of tiredness characterized by a lack of energy and motivation. (Human Phenotype Ontology, HP_0012378)
Genes: COL6A2, SPAST

## Biliary
Genes: IFT56

## HEMOGLOBIN
Genes: EGLN1, HBA1, HBB

## Vitiligo
A disorder consisting of areas of macular depigmentation, commonly on extensor aspects of extremities, on the face or neck, and in skin folds. Age of onset is often in young adulthood and the condition tends to progress gradually with lesions enlarging and extending until a quiescent state is reached. (Experimental Factor Ontology, EFO_0004208)
Genes: KIF1B

## Hyperinsulinism
Genes: ABCC8, HADH, HNF1A, KCNJ11, MAP4K2, SLC16A1

## Dermatitis
A skin disease characterized by itchy, erythematous, vesicular, weeping and crusting patches of skin. (Human Disease Ontology, DOID_2723)
Genes: FLG

## LEUKOENCEPHALOPA
Genes: KARS1

## Hyperandrogenism
Genes: CYP21A2

## Dystrophia
Genes: ASXL1

## Telecanthus
Distance between the inner canthi more than two standard deviations above the mean (objective); or, apparently increased distance between the inner canthi. (Human Phenotype Ontology, HP_0000506)
Genes: COL5A2

## Pain
An unpleasant sensation induced by noxious stimuli which are detected by NERVE ENDINGS of NOCICEPTIVE NEURONS. (Experimental Factor Ontology, EFO_0003843)
Genes: KIF1B, SELENON

## Palpitations
A sensation that the heart is pounding or racing, which is a non-specific sign but may be a manifestation of arrhythmia. (Human Phenotype Ontology, HP_0001962)
Genes: BMPR1A

## Interleukin
An interleukin is a multifunctional cytokine produced by leukocytes for regulating immune responses. (Experimental Factor Ontology, EFO_0004100)
Genes: IL6R

## Cardiac
Genes: TRAF7

